Organism: Mus musculus
Source: Enrichr library Allen Brain Atlas
Set type: genes expressed above or below the brain average in a brain structure
Resource: http://www.brain-map.org/

Up-regulated or higher (301):
Abca9, Abhd12b, Acad11, Actl9, Adamdec1, Adamts15, Adamts19, Adarb1, Adarb2, Adgra1, Adgrf5, Adrb1, Afap1, Agfg1, Agpat5, AIM1, Akap10, Amotl1, Angptl2, Ankrd33, Ankrd34c, Apbb2, Aqp2, Arhgef2, Arid5a,
Arl5c, Arsa, Arsj, Atp11c, Atpaf1, Avpi1, B4galt5, Bcl2l13, Bcor, BOD1L1, Bok, C16ORF96, C1ORF159, C2ORF88, C4ORF51, C5ORF51, C8ORF76, C9ORF142, Cacna1c, Cacna1g, Cacnb2, Cacng5, Capn10, Ccdc136, Ccm2,
Cd8b1, Cdyl, Cenpp, Cercam, Chml, Chrna4, Chrnb2, Chst2, Chst8, Clmn, Clpx, Cnksr3, Col6a6, Cpsf3, Creg1, Cthrc1, Ctif, Ctnnbip1, Ctnnd1, Cwh43, Ddah1, Cit, Dhx33, Dixdc1, Dnaaf19,
Dpy19l2, Drd3, Efna4, Ehbp1, Elmo1, Eml1, Eml3, Endou, Entrep1, Hlf, Epha2, Epha8, Epn3, Ero1b, Extl3, F2r, Fads6, Fam110b, Fam20c, Far2, Fem1c, Fgd3, Fhdc1, Fn3k, Foxh1,
Fryl, Gabra4, Gabrd, Galnt17, Gba2, Gbe1, Rgs16, Gdf11, Gdpd5, Gfra4, Ggt7, Gjc1, Glrx2, Gpr12, Gpr153, Gpr4, Grid2ip, Grik1, Grm1, Gss, Gtf2ird1, Hdac5, Hexim1, Hpx, Hrh3,
Ier3, Ift57, Il15ra, Il9r, Inpp4b, Inpp5a, Irag1, Irf8, Irs2, Iyd, Kcna4, Kcnc2, Kcnip4, Kcnj9, Kdm3b, KIAA1804, Kitl, Krt18, L1cam, Laptm4a, Nrl, Lef1, LHFP, Lrrtm1, Lrtm2,
Lypd6, Gckr, Megf9, Mex3c, Mical2, Mif4gd, Mrpl51, Mrps28, Myh13, Myo1b, Myo5c, Necap2, Nfe2l3, Nfkb1, Nherf1, Nkd1, Nme6, Npb, Nr3c1, Nrip3, Nt5dc3, Ntng1, Nudt1, Nup37, Ociad2,
Olr1, Opn3, Osbpl3, Osbpl5, Pabir2, Pakap, Paqr8, Pcdhga11, Pcdhgc3, Pcp4, Pdcd1, Pde7b, Pdp1, Phactr2, Phactr4, Plcb4, Plekhg1, Ppard, Ppp2r5d, Ppp4r4, Prc1, Prdm6, Prkcd, Prkch, Prkg2,
Prss27, Pstpip1, Ptger3, Ptpn3, Ptpn4, Rab37, Rab4a, Ramp3, Rasgef1b, Rell1, Rgs8, Rhobtb3, Rhou, Rims2, Rims3, Rora, Rorb, Rpgr, Rrp9, Samd5, Sash1, Scai, Scube2, Sdk2, Secisbp2l,
Sema6a, Senp8, Septin10, Setd7, Sh3d19, Shank3, Shc3, Shisa6, Shisal1, Slc11a1, Slc12a8, Slc22a2, Slc25a37, Slc26a3, Slc29a1, SLC35E2B, SLCO1B3, Slitrk3, Slitrk6, Snx29, Socs6, Spats1, Spock3, Sptlc2, Srgap1,
St3gal4, Stmn4, Synj2, Syt7, Syt9, Sytl3, Tafa4, Tanc1, Tcf7l1, Tcf7l2, Tekt5, Tiam1, Tlcd4, Tmem131, Tmem163, Tmem41a, Tmprss3, Tnc, Tnfrsf11a, Tnnt1, TP63, Trim36, Trim39, Trim65, Trpm2,
Tsg101, Tsga13, Tsks, Tspan14, Tspan33, Tspan9, Ttc19, Txnrd1, Tyrp1, Usp13, Vac14, Vangl1, Vash2, Vav3, Vipr2, Wdr5b, Wfdc9, Wnk2, Xylt2, Ybey, Zap70, Zcchc7, Zdhhc22, Zfp804a, Zmat4,
ZNF665

Down-regulated or lower (300):
Acrv1, Adcy7, Adora3, Afdn, Akr1b1, Aldh4a1, Ankfn1, Ankrd28, Ankrd35, Ankrd6, Antxr1, Ap1g2, Ap3b1, Arhgef15, Arnt2, Asb9, Asl, Asphd2, Aspm, Atf3, Atf5, Atg16l2, Atp6v0a4, Atp8a1, B3galt1,
Barx2, Bcr, Boc, C12ORF43, C17ORF80, C19ORF44, C1galt1, C1ORF68, C4ORF33, Cadps2, Cblc, Ccdc138, Ccdc83, Ccs, Cdh18, Cdkl4, Cdkn2c, Ceacam20, Cfb, Chst15, Clec12a, Clec1b, Cnr1, Col6a1, Col6a2,
Col9a2, Crh, Crhr1, Cripto, Csk, Ctbp2, Ctdspl, Ctss, Cul4b, Cxcl10, Cygb, Cyp24a1, Cytl1, Dab1, Dgkb, Dhrs7, Dip2c, Dnajc9, Doc2a, Drc10, Ebpl, Ecel1, Eddm3b, Eid2b, Engase,
Ephx1, Erap1, Erbb4, Erp29, Esyt3, Etfb, Fads1, Fbn1, Fbxl19, Fbxo10, Fdft1, Fgd6, Fhad1, Flrt3, Fosl1, Fosl2, Foxd1, Frem2, Fth1, Fxyd1, Fxyd6, Gabra6, Gabrg1, Gad1, Gad2,
Galnt1, Galnt2, Garin5a, Gcnt2, Gga2, Gmds, Gpr171, Gpr85, Greb1l, Grem2, Grxcr2, Gse1, Gtf2h2, H13, Hcn1, Hpcal1, Hps4, Hsd17b11, Hspa14, Ido1, Ids, Ifit1, Il1rapl2, Insl5, Ints8,
Iqcb1, Iqsec3, Katnal2, Kcna3, Kcnc4, Kcnip1, Kcnt1, Kcnv2, Kctd8, Kl, Lair1, Layn, Lctl, Lefty2, Lhx4, Lman2l, Lmna, Lrrc58, Ltbp2, Ltc4s, Mboat7, Mc3r, Mest, Mkrn1, Mlc1,
Mrgprx3-ps, Nagk, Ndst4, Ndufaf2, Neurl1a, Ngef, Nmur2, Nol7, Nsdhl, Nucb1, Nudt16, Nynrin, Olfml1, Oxa1l, Pabpc4, Pak3, Pak6, Pals1, Panx1, Parm1, Pbx3, Pde3b, Pde4b, Pdia4, Peg10,
Peli1, Penk, Pex11b, Pfdn4, Pfkfb3, Pgc, Pigf, Pgrmc2, Pid1, Pigp, Pigv, PIH1D3, Pik3c2a, Pik3ip1, Pkd1l2, Plcb3, Ppil1, Prdm14, Prkacb, Prmt2, Prr23a1, Prr9, Prss22, Prss42, Psd,
Psme1, Ptch1, Ptgr1, Rab3b, Radil, Ramp2, Rapgef4, Rasgrf2, Rcl1, Rcor2, Reln, Rev3l, Rftn1, Rfx3, Rfxank, Rgs10, Rhbdf1, Rhoq, Rimklb, Rnf139, Rnps1, Rpap1, Rpl37a, Rps10, Rps12,
Rps19, Rsu1, Rwdd2a, Ryr2, S100a10, Scg3, Scgb3a1, Scml4, Serp1, Sfrp1, Sgsm2, Sh2d7, Sh3rf3, Slc26a8, Slc32a1, Slc35d1, Slc35e3, Slc37a1, Slc5a3, Slc7a5, Slit2, Slitrk4, Smagp, Smg5, Smurf2,
Smyd3, Snrnp27, Snx5, Spata13, Spns2, Srgap3, Srsf11, Ssbp2, Ssbp3, Ssh2, Stard3nl, Stom, Stx19, Stxbp5l, Suox, Surf4, Svop, Syce1, Syn3, Syt10, Taar5, Tada2a, Tap2, TAS2R7, Tfap2b,
Tgif2lx1, Thumpd2, Tmco1, Tmem117, Tmem131l, Tmem91, Trim66, Trpc5, Tsn, Ttll3, Ttll4, Ubr1, Ugt3a1, Utrn, Vangl2, Vit, Vps26b, Washc1, Xbp1, Yif1a, Zbtb7c, Zdbf2, Zfp3, Zfp474, ZNF623

Gene set: Posterior complex of the thalamus
